Organism: Homo sapiens
Source: miEAA, miRPathDB GO Cellular component mature

microRNAs (1):
- hsa-miR-541-5p

microRNA set: presynaptic active zone cytoplasmic component
